separation anxiety disorder
Xenopus tropicalis, Alliance of Genome Resources disease annotations

An anxiety disorder that involves the feeling of excessive and inappropriate levels of anxiety over being separated from a person to whom the individual has a strong emotional attachment or place.

Identifier: DOID:10685
Synonyms: separation anxiety
Parent terms: is a anxiety disorder; is a Neurodevelopmental Disorders
Evidence codes: IEA electronic annotation

Associated genes (1):
- ngf (nerve growth factor): marker via orthology, IEA based on Ngf (Rno)
